Vsx1 (Visual system homeobox 1)
Drosophila melanogaster, TFLink, small- and large-scale evidence

Targets (8):
- D19B (D19B)
- jp (junctophilin)
- RpS4 (Ribosomal protein S4)
- CG13248 (uncharacterized protein)
- CG31886 (uncharacterized protein)
- Rdh1 (Retinol dehydrogenase 1)
- CG13829 (uncharacterized protein)
- CG43293 (uncharacterized protein)
